Organism: Homo sapiens
Source: Harmonizome dataset GeneRIF Biological Term Annotations
Set type: biological term
Association: gene-biological term associations from literature-supported statements describing functions of genes
Measurement: association by literature curation

Genes (8):
FLT4, NRP1, FLT1, NOTCH3, KDR, ACTB, GLI1, PDGFRB

Gene set: pericytic
